Organism: Rattus norvegicus
Source: Rat Genome Database disease ontology annotations
Evidence codes: ISO sequence orthology

Genes annotated directly (1):
- Psmc1 (proteasome 26S subunit, ATPase 1): ISO from OMIM

Disease: neurodevelopmental disorder with poor growth, spastic tetraplegia, and hearing loss
An autosomal recessive intellectual developmental disorder that is characterized by poor growth, spastic tetraplegia, and hearing loss and that has material basis in homozygous mutation in the PSMC1 gene on chromosome 14q32.
Identifier: DOID:0081324
Synonyms: Birk-Aharoni syndrome; BKAH; NEDGTH
Parent terms: is a autosomal recessive intellectual developmental disorder; is a quadriplegia; is a Hearing Loss; is a Growth Disorders
